Tanacetum parthenium: curated Gene Ontology annotations
Source: UniProt-GOA
Evidence codes: IDA direct assay; ISS sequence or structural similarity

(-)-E-beta-caryophyllene synthase activity (molecular function, GO:0080016)
- CarS (E-beta-caryophyllene synthase): enables, IDA PMID:21620424

costunolide 3beta-hydroxylase activity (molecular function, GO:0102628)
- CYP71CB1 (3-beta-hydroxylase): enables, IDA PMID:24704560

costunolide synthase activity (molecular function, GO:0102934)
- CYP71BL2 (Costunolide synthase): enables, IDA PMID:24704560

germacrene A hydroxylase activity (molecular function, GO:0106223)
- X2JI34 (Germacrene A hydroxylase): enables, IDA PMID:24704560

germacrene-A synthase activity (molecular function, GO:0034005)
- GAS (Germacrene A synthase): enables, IDA PMID:21620424

parthenolide 3beta-hydroxylase activity (molecular function, GO:0102627)
- CYP71CB1: enables, IDA PMID:24704560

parthenolide synthase activity (molecular function, GO:0102626)
- CYP71CA1 (Parthenolide synthase): enables, IDA PMID:24704560

sesquiterpene biosynthetic process (biological process, GO:0051762)
- CYP71BL2: involved in, IDA PMID:24704560
- GAS: involved in, IDA PMID:21620424
- CarS: involved in, IDA PMID:21620424
- X2JI34: involved in, IDA PMID:24704560
- CYP71CB1: involved in, IDA PMID:24704560
- CYP71CA1: involved in, IDA PMID:24704560

endoplasmic reticulum membrane (cellular component, GO:0005789)
- X2JI34: located in, ISS
